GO term: negative regulation of dopamine receptor signaling pathway
Species: Bos taurus
Database: Gene Ontology annotations
Description: Any process that stops, prevents, or reduces the frequency, rate or extent of dopamine receptor protein signaling pathway activity. A dopamine receptor signaling pathway is the series of molecular signals generated as a consequence of a dopamine receptor binding to one of its physiological ligands.
Identifier: GO:0060160
Synonyms: negative regulation of dopamine receptor signalling pathway
Parent terms: is a negative regulation of G protein-coupled receptor signaling pathway; is a regulation of dopamine receptor signaling pathway
Regulates: negatively regulates G protein-coupled dopamine receptor signaling pathway
Aspect: biological process
Evidence codes: IEA electronic annotation; ISS sequence or structural similarity

Genes annotated directly (2):
- PALM (paralemmin): involved in, IEA
- PRKCB (protein kinase C beta): involved in, ISS; IEA
